COACH syndrome
Mus musculus, Alliance of Genome Resources disease annotations

A syndrome characterized by autosomal recessive inheritance of cerebellar vermis hypo/aplasia, oligophrenia, ataxia, ocular coloboma, and hepatic fibrosis that has material basis in homozygous or compound heterozygous mutation in one of 3 genes (TMEM67, CC2D2A, RPGRIP1L).

Identifier: DOID:0111589
Synonyms: cerebellar vermis hypo-aplasia, oligophrenia, ataxia congenital, coloboma, and hepatic fibrosis; cerebellar vermis hypo-aplasia, oligophrenia, congenital ataxia, ocular coloboma, and hepatic fibrosis; Gentile syndrome; Joubert syndrome with congenital hepatic fibrosis; Joubert syndrome with hepatic defect; JS-H
Parent terms: is a autosomal recessive disease; is a coloboma; is a cholestasis; is a syndrome; is a liver disease; is a Ataxia; is a Multiple Abnormalities
Evidence codes: IEA electronic annotation

Associated genes (3):
- Cc2d2a (coiled-coil and C2 domain containing 2A): implicated via orthology, IEA based on CC2D2A (Hsa)
- Rpgrip1l (Rpgrip1-like): implicated via orthology, IEA based on RPGRIP1L (Hsa)
- Tmem67 (transmembrane protein 67): implicated via orthology, IEA based on TMEM67 (Hsa)
